Nerve root and plexus disorders
Homo sapiens, Enrichr library PheWeb 2019

Set type: genes mapped to variants associated with a trait
Resource: http://pheweb.sph.umich.edu/

Genes (13):
- CADM2 (cell adhesion molecule 2)
- CTNNA3 (catenin alpha 3)
- DAB1 (DAB adaptor protein 1)
- KCNH5 (potassium voltage-gated channel subfamily H member 5)
- STXBP6 (syntaxin binding protein 6)
- FOXF2 (forkhead box F2)
- BRAF (B-Raf proto-oncogene, serine/threonine kinase)
- CNTNAP2 (contactin associated protein 2)
- LPCAT1 (lysophosphatidylcholine acyltransferase 1)
- CNTN6 (contactin 6)
- GBE1 (1,4-alpha-glucan branching enzyme 1)
- TRIB1 (tribbles pseudokinase 1)
- MSH6 (mutS homolog 6)
